Organism: Homo sapiens
Source: KEA3, ARCHS4.coexp library
Content: genes co-expressed with the kinase across public RNA-seq samples

Co-expressed genes (300):
KCTD19, USP9YP24, ZNF793, SEPTIN7P2, P2RX5-TAX1BP3, MAS1, MCF2L2, SPIRE2, FOXL2NB, LRRD1, PSPN, ZNF26, PEX26, MTFMT, ZNF527, EFCAB11, TERB1, C5AR2, TMEM213, CMC2, FAM221A, HERC2P5, PTGES3L, TRIM60P10Y, CEP41,
CEP43, CHST12, ADAMTSL3, ZNF431, PROSER3, HYPK, HCAR1, YWHAEP2, ZNF716, HERC2P8, MSANTD1, BTBD7P1, FBXO48, HAUS8, ZFP14, SRGAP3, IGHD4-11, KCNG4, NEK5, CFAP92, PCDHB1, OLA1P3, MAGI2, ARHGAP42P4, IGHD7-27,
IGHD1OR15-1A, CACNA1A, UBXN2A, CABP4, AMD1P4, GRM6, SHOX, IGHD4OR15-4A, DAND5, TMEM116, WHAMMP3, STMND1, TBXA2R, SPATA6L, ZC3H8, ZNF554, POLN, ZNF774, UBE2V1P7, FBXL18, CCNB3P1, ZNF891, CATSPERG, NMTRS-TGA3-1, PANO1,
TRDD3, TMEM192, RDH13, CIBAR1P2, GNB5, SCAND2P, CNKSR3, ZNF70, ETFBKMT, RBM22P2, TRAPPC2, BCAS4, GATD1, ZNF674, CDKL5, TRDD1, NUGGC, HNRNPA1P54, XKR9, KIAA2012, RPS6KA5, ZNF969P, RASGRP3, STPG1, IGHD4OR15-4B,
ZNF506, ZBTB8B, MANSC1, TSPAN10, ZNF829, SPINK9, ZNF843, IGHV1OR16-2, NDUFV3, MTCO1P25, IGHD5OR15-5A, YIPF4, TSPY21P, CHST6, DRAXIN, TRBD1, KRTAP5-14P, TMEM266, PGBD4, KIR3DX1, SWSAP1, LYPD5, IGHD1-26, PLA2G4C, RSPH3,
MOGAT3, ZNF320, DISP2, SLC52A1, CCDC27, ZNF726, TRIM73, IGHD5-24, RGS12, BNIP3P37, PPP5D1P, ZBTB25, OLA1P2, IGHD3OR15-3A, NICN1, IGHVII-67-1, IGHD6-19, TRIM72, IGHD5-12, AGO3, IZUMO1, TLCD2, OPHN1, TOGARAM2, SLC35E3,
NCMAP, ELOCP13, SMIM31, ZNF385C, MYCBPAP, IGHD5-5, GSTT4, TRDD2, MPLKIP, DNAL1, IGHD3OR15-3B, MRPS17P1, ZNF490, MORN3, IGHD6-25, IGHD1-1, IGHD6-6, MARVELD3, EFCAB12, GEMIN6, IDO2, HINFP, RIMS2, DZANK1, NMNAT1,
OPRD1, IGHVIII-25-1, GTF2IRD2, FAAP24, GALR1, F2RL3, GDPGP1, ZNF8, CYP27C1, IGHD5OR15-5B, ZNF850, SPRYD4, ELOCP8, PCDHA4, HMGB1P39, SLC36A2, ELOCP15, IGHD6-13, RAD51D, TRMT9B, OPA3, LRTOMT, ADAMTS4, ATP1A4, XKR4,
IGHD5-18, RHBG, DDX50P1, ZDHHC24, DMAC2L, CEACAM22P, KIF6, IGHD1OR15-1B, IGHD2-21, LRRC57, DMC1, OR7E94P, AP4S1, IGHD4-23, RILPL1, KCNJ14, ADGRD2, ASPA, LRRC36, XPNPEP3, CATIP, NPFFR1, ZNF445, ZKSCAN3, ZNF814,
IZUMO2, IFT22, CRPPA, ZNF99, CFAP74, SCLY, MDS2, ZNF557, IGHD1-7, TAS2R4, SLC9A4, USHBP1, PRSS27, WTIP, PRKN, TCF23, TTC7B, ELOCP9, MTND4P30, FAM227A, PDE4C, ACBD7, COA8, PKD1L2, PRR19,
CCDC122, ZNF556, IGHD1-20, ZNF396, ZBTB3, MPV17L, CA5A, IRGQ, FRMPD1, ZNF283, ZNF383, TSPY16P, IGHD1-14, SLC7A14, IHO1, CNR2, IGHVIII-22-2, IGHD4-4, CFAP221, ZNF382, ABHD1, PDCD6IPP2, LINC02210, IGHD4-17, PDZD7,
ZNF665, SLC26A8, OR7D2, RPLP0P2, BNIP3P28, SPACA6, NOS1, ZNF835, GLB1L3, MGAT4C, FAM153CP, GYG2P1, ZNF785, SLC1A6, GTF2IP7, TSLIG3C, ZNF713, TCEANC2, RNFT2, ASB18, ZBTB8A, RPP14, PCDHGA6, SH2D3A, CCDC30

Kinase: GRK4 (G protein-coupled receptor kinase 4)
